chondrocyte differentiation
Bos taurus, Gene Ontology annotations

The process in which a chondroblast acquires specialized structural and/or functional features of a chondrocyte. A chondrocyte is a polymorphic cell that forms cartilage.

Identifier: GO:0002062
Parent terms: is a cell differentiation; part of cartilage development
Child terms with annotated genes: chondrocyte development (4); chondrocyte differentiation involved in endochondral bone morphogenesis (5)
Aspect: biological process
Evidence codes: IBA biological aspect of ancestor; IDA direct assay; IEA electronic annotation; ISS sequence or structural similarity

Genes annotated directly (5):
- AMELX (amelogenin, X-linked): involved in, IDA PMID:10512382
- BMP4 (bone morphogenetic protein 4): involved in, IEA; ISS
- SLC26A2 (solute carrier family 26 member 2): involved in, IEA; ISS
- SOX9 (SRY-box transcription factor 9): involved in, IBA
- TGFB1 (transforming growth factor beta 1): involved in, IEA; ISS

Genes annotated directly: involved in, IEA (10):
ADAMTS12, BMPR1B, COL2A1, CREB3L2, MUSTN1, OSR1, RB1, SNX19, WNT2B, WNT5B

Genes annotated directly: involved in, ISS (5):
- GPLD1 (glycosylphosphatidylinositol specific phospholipase D1)
- HMGA2 (high mobility group AT-hook 2)
- MEF2C (myocyte enhancer factor 2C)
- NFIB (nuclear factor I B)
- SCX (scleraxis bHLH transcription factor)

Further genes annotated to more specific terms (7):
- ANXA6 (annexin A6)
- ATF2 (activating transcription factor 2)
- BMPR2 (bone morphogenetic protein receptor type 2)
- NPPC (natriuretic peptide C)
- RARG (retinoic acid receptor gamma)
- SULF1 (sulfatase 1)
- SULF2 (sulfatase 2)
